Gene list: GOBP_SULFUR_COMPOUND_BIOSYNTHETIC_PROCESS
Species: Homo sapiens
Database: MSigDB 2026.2.Hs, GO biological process
Description: sulfur compound biosynthetic process
Exact source: GO:0044272

Members (118):
- ACSL4 (acyl-CoA synthetase long chain family member 4)
- THTPA (thiamine triphosphatase)
- HACD1 (3-hydroxyacyl-CoA dehydratase 1)
- ACSL5 (acyl-CoA synthetase long chain family member 5)
- ACSS2 (acyl-CoA synthetase short chain family member 2)
- GGTA1 (glycoprotein alpha-galactosyltransferase 1 (inactive))
- PPCDC (phosphopantothenoylcysteine decarboxylase)
- GGT3P (gamma-glutamyltransferase 3 pseudogene)
- PDK1 (pyruvate dehydrogenase kinase 1)
- ADO (2-aminoethanethiol dioxygenase)
- PDK2 (pyruvate dehydrogenase kinase 2)
- DIP2A (DIP2 acetate--CoA ligase A)
- CSAD (cysteine sulfinic acid decarboxylase)
- GSS (glutathione synthetase)
- ACSL3 (acyl-CoA synthetase long chain family member 3)
- GSTP1 (glutathione S-transferase pi 1)
- GCLC (glutamate-cysteine ligase catalytic subunit)
- PANK2 (pantothenate kinase 2)
- PPCS (phosphopantothenoylcysteine synthetase)
- ACACA (acetyl-CoA carboxylase alpha)
- PDP1 (pyruvate dehydrogenase phosphatase catalytic subunit 1)
- GGTLC3 (gamma-glutamyltransferase light chain family member 3)
- MGST2 (microsomal glutathione S-transferase 2)
- CBS (cystathionine beta-synthase)
- PDK4 (pyruvate dehydrogenase kinase 4)
- ACAT1 (acetyl-CoA acetyltransferase 1)
- ACSBG1 (acyl-CoA synthetase bubblegum family member 1)
- DLAT (dihydrolipoamide S-acetyltransferase)
- GSTA1 (glutathione S-transferase alpha 1)
- MAT2A (methionine adenosyltransferase 2A)
- MTR (5-methyltetrahydrofolate-homocysteine methyltransferase)
- ACSS1 (acyl-CoA synthetase short chain family member 1)
- CTH (cystathionine gamma-lyase)
- SIRT4 (sirtuin 4)
- ACLY (ATP citrate lyase)
- GGTLC1 (gamma-glutamyltransferase light chain 1)
- HACD2 (3-hydroxyacyl-CoA dehydratase 2)
- ELOVL5 (ELOVL fatty acid elongase 5)
- GGTLC2 (gamma-glutamyltransferase light chain 2)
- MTRR (5-methyltetrahydrofolate-homocysteine methyltransferase reductase)
- LIAS (lipoic acid synthetase)
- GGT7 (gamma-glutamyltransferase 7)
- HAGH (hydroxyacylglutathione hydrolase)
- PDHA1 (pyruvate dehydrogenase E1 subunit alpha 1)
- PAPSS2 (3'-phosphoadenosine 5'-phosphosulfate synthase 2)
- FASN (fatty acid synthase)
- TECR (trans-2,3-enoyl-CoA reductase)
- PGK1 (phosphoglycerate kinase 1)
- DLD (dihydrolipoamide dehydrogenase)
- MIR21 (microRNA 21)
- BCKDK (branched chain keto acid dehydrogenase kinase)
- NFE2L2 (NFE2 like bZIP transcription factor 2)
- MTHFR (methylenetetrahydrofolate reductase)
- SLC1A2 (solute carrier family 1 member 2)
- ELOVL1 (ELOVL fatty acid elongase 1)
- ELOVL2 (ELOVL fatty acid elongase 2)
- OGDH (oxoglutarate dehydrogenase)
- MTHFD1 (methylenetetrahydrofolate dehydrogenase, cyclohydrolase and formyltetrahydrofolate synthetase 1)
- MCEE (methylmalonyl-CoA epimerase)
- GCDH (glutaryl-CoA dehydrogenase)
- GGT1 (gamma-glutamyltransferase 1)
- AKR1A1 (aldo-keto reductase family 1 member A1)
- ELOVL6 (ELOVL fatty acid elongase 6)
- FMO3 (flavin containing dimethylaniline monoxygenase 3)
- TPK1 (thiamin pyrophosphokinase 1)
- FMO1 (flavin containing dimethylaniline monoxygenase 1)
- PANK4 (pantothenate kinase 4 (inactive))
- SLC19A2 (solute carrier family 19 member 2)
- NIT2 (nitrilase family member 2)
- ELOVL3 (ELOVL fatty acid elongase 3)
- GGT2P (gamma-glutamyltransferase 2, pseudogene)
- MMUT (methylmalonyl-CoA mutase)
- PDHA2 (pyruvate dehydrogenase E1 subunit alpha 2)
- SLC1A1 (solute carrier family 1 member 1)
- PANK3 (pantothenate kinase 3)
- CDO1 (cysteine dioxygenase type 1)
- BHMT (betaine--homocysteine S-methyltransferase)
- ACACB (acetyl-CoA carboxylase beta)
- DCAKD (dephospho-CoA kinase domain containing)
- GGT6 (gamma-glutamyltransferase 6)
- ELOVL7 (ELOVL fatty acid elongase 7)
- ENSG00000274276
- HSD17B12 (hydroxysteroid 17-beta dehydrogenase 12)
- SP1 (Sp1 transcription factor)
- GGT5 (gamma-glutamyltransferase 5)
- ACSL1 (acyl-CoA synthetase long chain family member 1)
- PPT2 (palmitoyl-protein thioesterase 2)
- PCCA (propionyl-CoA carboxylase subunit alpha)
- GCLM (glutamate-cysteine ligase modifier subunit)
- HTD2 (hydroxyacyl-thioester dehydratase type 2)
- PDHX (pyruvate dehydrogenase complex component X)
- MRI1 (methylthioribose-1-phosphate isomerase 1)
- METTL16 (methyltransferase 16, RNA N6-adenosine)
- PDHB (pyruvate dehydrogenase E1 subunit beta)
- SLC27A2 (solute carrier family 27 member 2)
- DLST (dihydrolipoamide S-succinyltransferase)
- CBR4 (carbonyl reductase 4)
- GSTM1 (glutathione S-transferase mu 1)
- ELOVL4 (ELOVL fatty acid elongase 4)
- LRRC58 (leucine rich repeat containing 58)
- PPT1 (palmitoyl-protein thioesterase 1)
- COASY (Coenzyme A synthase)
- MLYCD (malonyl-CoA decarboxylase)
- PDPR (pyruvate dehydrogenase phosphatase regulatory subunit)
- SLC25A19 (solute carrier family 25 member 19)
- ACOT7 (acyl-CoA thioesterase 7)
- PAPSS1 (3'-phosphoadenosine 5'-phosphosulfate synthase 1)
- MPST (mercaptopyruvate sulfurtransferase)
- LIPT2 (lipoyl(octanoyl) transferase 2)
- PDK3 (pyruvate dehydrogenase kinase 3)
- BHMT2 (betaine--homocysteine S-methyltransferase 2)
- ACSBG2 (acyl-CoA synthetase bubblegum family member 2)
- PANK1 (pantothenate kinase 1)
- MAT1A (methionine adenosyltransferase 1A)
- MAT2B (methionine adenosyltransferase 2 non-catalytic beta subunit)
- ACSL6 (acyl-CoA synthetase long chain family member 6)
- SLC19A3 (solute carrier family 19 member 3)
- ACSF3 (acyl-CoA synthetase family member 3)
